Organism: Homo sapiens
Source: ChEA3 tissue library, cervix
Content: genes co-expressed with the factor in samples of this tissue

Co-expressed genes (300):
TP53TG3C, HBQ1, RP11-191H23.1, MKNK2P1, RP11-510P12.1, RP11-436H11.1, AC092013.1, RP5-1033K19.2, AC133551.1, TP53TG3F, TMEM183AP1, RP11-536C10.17, TMEM179, MAGEA4, DCDC2, OTOL1, NALF2, NF1P8, HMX1, GLDC, RNASEH1P1, KAAG1, SEMA3D, RGS4, KIF1A,
KLHDC8A, DEFB134, SOX2, USP44, BEND4, AC243734.1, RAB39B, CAMKV, MMRN1, GRID2, LIN28B, MRPS36P5, KISS1R, GATA4, CLUHP4, CYP1D1P, RP11-129H15.1, OR8A1, HMGB3P18, RP11-364B14.3, RP11-432M8.17, TP53TG3GP, GABRD, SNCB, NF1P10,
CA8, MED15P8, TBC1D3P1, CUX2, RP5-961K14.1, RP11-47A17.2, GJA3, SYT3, GS1-600G8.4, KIF5A, NR5A2, SOX8, RP11-404K5.1, NLRP4, IGHV2OR16-5, DASS-161H22.6, TINAG, PALM3, CBLN1, SUMO1P1, ENTREP2, MAGEA10, PCSK1N, CDRT15P10, SLC8A2,
HCRTR2, C2orf69P1, PPP1R1A, HSPA1B, NMS, HOXD1, ADGRG6, MLLT10P2, CCDC63, SPMIP2, CARD18, TUBB4A, TUBB2B, ZNF280A, RP11-15H7.2, SRXN1, CT476828.21, CT476828.5, TMEM88, SPRY1, KCNH2, IGLON5, OLIG2, PRRT4, ZNF705G,
ZSCAN1, CACNG7, RP11-261B23.1, ATXN3L, KIF5C, TOX, DSCR4, SP3P, CCT7P2, RP11-746P2.3, TGIF2LX, PIANP, PPM1E, SCG2, CLUHP5, XXBAC-BPG32J3.22, NF1P4, TRIM48, DRD5, ERHP2, PARP1P2, NKAIN1P1, ELOCP18, PAX2, MEIOB,
CES5AP1, FOXO1B, ZNF705D, DUX4L19, RP1-186E20.1, DRD5P2, CTNNA3, MYOZ2, DNAJB1, RP11-165D20.1, SOCS5P5, SYN1, PNMA8A, ERBB4, LRRC53, RP11-536C10.20, TP53TG3B, SEMA3E, CH17-13I23.1, PRR36, AC009477.7, CTD-2319I12.9, GNAT3, SOSTDC1, NF1P7,
GPC4, CACNA2D2, ZNF705CP, RARRES2P6, GPC3, KCNQ2, CDH18, GSTM3P1, MAB21L2, EFNB3, HTR6, RP11-81H14.4, ISYNA1, ACTG1P22, RP11-746M1.2, TATDN2P3, RNF128, LDHBP3, DPP3P2, RPE65, AC104073.1, TRIML1, C2orf72, NPPC, SCAMP5,
TCF15, RP11-763B22.7, MAGEA5P, POM121L2, NEBL, UBC, REEP2, SLC32A1, LRRC3B, GAP43, LY6H, MAGEA2, GTSF1, FAM90A7, RNASEH1P2, RP11-257I8.1, NKX2-5, OR8Q1P, BARX2, NCOR1P3, HSP90AA1, PDZD4, RP11-738O11.9, CCDC140, ADAM2,
LINGO1, PANX3, PM20D1, MAGEC1, RP11-432M8.12, TDRP, PAX3, UQCRFS1P3, CFAP77, CNN2, PHF21B, PDE4DIPP1, OR5T1, ARL4A, AF146191.6, KRTAP4-5, OR3D1P, CYP26A1, UBTFL5, CENPVL3, CRMP1, GNAQP1, SCGB3A2, RP11-536P16.5, HHIP,
ANKRD1, VAX1, AC136612.1, APBB2, DPYSL5, FGFR3P5, RP11-402P6.5, HSPA8, NR2E1, HMOX1, AC079987.2, RP11-178C3.8, CH507-236L23.2, CH507-338C24.2, HDGFP1, OLFM3, ACTL6B, COL26A1, NLRP2, RAPGEF2, NKAIN1, ZNF849P, RP11-554D14.2, CADM2, PHLPP1,
FOXG1, FAM169A, CTC-447K7.1, TRIM49D2, SERBP1P2, RP11-403B2.3, REG3G, UCHL1, FBLL1, RP11-183E9.2, MED12L, TSEN15P1, CLIC4P3, LPCAT2BP, ERICH5, FTLP13, NECAP1P1, RP11-1134I14.4, MRPL9P1, SLC25A5P7, RSPH14, MLIP, ADAM18, TTBK1, CHCHD3P2,
C2CD4C, CGB1, ADGRB1, MAP3K14, RARRES2P4, ATP1A3, RP11-554D14.4, BTG4, KCNC3, RBPMS2P1, PALD1, DDX11L16, ZFP69B, MGAT3, RP11-6K23.1, ATP5PBP7, NMBR, MYOD1, EMID1, FZD8, DNAJA1P5, RPL5P20, GSC2, RP11-673C5.1, RP11-158C21.2

Transcription factor: OTX2 (orthodenticle homeobox 2)
